Organism: Homo sapiens
Source: Enrichr library Virus-Host PPI P-HIPSTer 2020
Set type: human proteins that interact, or are predicted to interact, with a virus or viral protein
Resource: http://phipster.org/

Genes (52):
- FN1 (fibronectin 1)
- NPM1 (nucleophosmin 1)
- VCAM1 (vascular cell adhesion molecule 1)
- CTNNB1 (catenin beta 1)
- EP300 (EP300 lysine acetyltransferase)
- EVL (Enah/Vasp-like)
- CUL1 (cullin 1)
- ATM (ATM serine/threonine kinase)
- SRC (SRC proto-oncogene, non-receptor tyrosine kinase)
- VCP (valosin containing protein)
- CBX5 (chromobox 5)
- CUL3 (cullin 3)
- BAG3 (BAG cochaperone 3)
- YWHAQ (tyrosine 3-monooxygenase/tryptophan 5-monooxygenase activation protein theta)
- CSNK2A1 (casein kinase 2 alpha 1)
- TAP2 (transporter 2, ATP binding cassette subfamily B member)
- TERF1 (telomeric repeat binding factor 1)
- TRIB3 (tribbles pseudokinase 3)
- FASLG (Fas ligand)
- ESR1 (estrogen receptor 1)
- MSN (moesin)
- HSP90AA1 (heat shock protein 90 alpha family class A member 1)
- CALR (calreticulin)
- SRPK2 (SRSF protein kinase 2)
- CDK2 (cyclin dependent kinase 2)
- YWHAZ (tyrosine 3-monooxygenase/tryptophan 5-monooxygenase activation protein zeta)
- SUMO2 (small ubiquitin like modifier 2)
- ABL1 (ABL proto-oncogene 1, non-receptor tyrosine kinase)
- GRB2 (growth factor receptor bound protein 2)
- TP53 (tumor protein p53)
- YWHAE (tyrosine 3-monooxygenase/tryptophan 5-monooxygenase activation protein epsilon)
- LILRB1 (leukocyte immunoglobulin like receptor B1)
- TRAF2 (TNF receptor associated factor 2)
- AP2A1 (adaptor related protein complex 2 subunit alpha 1)
- YWHAB (tyrosine 3-monooxygenase/tryptophan 5-monooxygenase activation protein beta)
- HSP90AB1 (heat shock protein 90 alpha family class B member 1)
- TERF2 (telomeric repeat binding factor 2)
- YWHAG (tyrosine 3-monooxygenase/tryptophan 5-monooxygenase activation protein gamma)
- EZR (ezrin)
- APP (amyloid beta precursor protein)
- SFN (stratifin)
- SQSTM1 (sequestosome 1)
- DIAPH1 (diaphanous related formin 1)
- F2 (coagulation factor II, thrombin)
- YWHAH (tyrosine 3-monooxygenase/tryptophan 5-monooxygenase activation protein eta)
- STAT1 (signal transducer and activator of transcription 1)
- STAT3 (signal transducer and activator of transcription 3)
- PFAS (phosphoribosylformylglycinamidine synthase)
- EGFR (epidermal growth factor receptor)
- CD8A (CD8 subunit alpha)
- VARS1 (valyl-tRNA synthetase 1)
- BRCA1 (BRCA1 DNA repair associated)

Gene set: Norovirus Hu/GII.4/Jingzhou/2013403/CHN nonstructural protein
